PI3K OVEREXPRESSION UP
Homo sapiens, SignatureDB (Staudt laboratory)

Genes (103):
ACSL1, ALDH6A1, ANXA11, ATF3, BAMBI, BARD1, BRD2, MICU1, CCNE1, CCNE2, CD24, CDC25A, CDK4, CDKN2AIP, CDT1, CHAC1, CLDN4, CLIC3, COL11A1, CST6, CYB5A, DTL, DUSP1, NIBAN1, FDFT1, FEN1, GADD45B, GINS2, GMNN, GSN, GUCY1A1, GUCY1B1, H2AX, HES1, H2BC12, HOPX, HSPA1B, IDH2, IER2, ISOC1, ITPKC, JUN, JUNB, JUND, KCTD12, KLK10, KLK11, KLK6, KLK7, KRT19, KRT23, KRT81, LEPR, LGALS3, MAPRE2, MCM2, MCM3, MCM4, MCM5, MCM6, MCM7, MCM9, MDFIC, MRPL17, MSH2, MSH6, NQO1, PCBD1, PCNA, PCYOX1L, PEG10, PHYH, PLAAT3, PMP22, PNP, POLD3, POLR1E, POLR3K, PPAT, PRIM1, PRPF4, RFC2, RFC3, RPP25, RRS1, SDHAF1, SEC13, SF3A1, SF3B3, SLBP, SLC27A2, TACSTD2, TALDO1, TIPIN, TLE1, TLR5, TMEM97, TMPRSS3, TRIM68, UBFD1, UMPS, VGLL1, NTAQ1
